Organism: Homo sapiens
Source: TransmiR v3, ChIP-seq

Level 1: binding at a predicted promoter (18):
- hsa-mir-12136
- hsa-mir-663a
- hsa-mir-142
- hsa-mir-636
- hsa-mir-1244-1
- hsa-mir-3188
- hsa-mir-4793
- hsa-mir-7978
- hsa-mir-3921
- hsa-mir-5188
- hsa-mir-8083
- hsa-mir-6819
- hsa-mir-3648-2
- hsa-mir-612
- hsa-mir-508
- hsa-mir-7847
- hsa-mir-4298
- hsa-mir-10396a

Level 2: binding at a promoter supported by high-throughput data (6):
hsa-mir-1296, hsa-mir-3064, hsa-mir-4461, hsa-mir-4485, hsa-mir-4727, hsa-mir-5047

Transcription factor: MLLT3 (MLLT3 super elongation complex subunit)
